Organism: Saccharomyces cerevisiae S288C
Source: Alliance of Genome Resources disease annotations
Evidence codes: IEA electronic annotation

Associated genes (4):
- SSA1 (Hsp70 family ATPase SSA1): implicated via orthology, IEA based on HSPA1B (Hsa)
- SSA2 (Hsp70 family chaperone SSA2): implicated via orthology, IEA based on HSPA1B (Hsa)
- SSA3 (Hsp70 family ATPase SSA3): implicated via orthology, IEA based on HSPA1B (Hsa)
- SSA4 (Hsp70 family chaperone SSA4): implicated via orthology, IEA based on HSPA1B (Hsa)

Disease: urinary tract infection
An urinary system disease that is characterized by an infection in any part of the urinary system, including the kidneys, ureters, bladder or urethra.
Identifier: DOID:0080784
Synonyms: urinary tract infections; UTI
Parent terms: is a bacterial infectious disease; is a urinary system disease
